DLX5 (Homo sapiens): relations recorded in curated interaction databases

DLX5 interacts with DLX2 (BioGRID) [PMID 9111364]; FOXA1 (IntAct/BioGRID) [PMID 25609649]; FOXC1 (IntAct/BioGRID) [PMID 25609649]; FOXC2 (IntAct/BioGRID) [PMID 25609649]; FOXE1 (IntAct/BioGRID) [PMID 25609649]; FOXI2 (IntAct/BioGRID) [PMID 25609649]; FOXJ2 (IntAct/BioGRID) [PMID 25609649]; FOXO1 (IntAct/BioGRID) [PMID 25609649]; HOXC8 (BioGRID) [PMID 9111364]; MAGED1 (HPRD) [PMID 11084035]; MSX1 (BioGRID) [PMID 9111364]; MSX2 (BioGRID/HPRD) [PMID 9111364]; NCOA2 (HPRD) [PMID 11675124]; PARP1 (BioGRID) [PMID 35271311]; RBPJ (IntAct/BioGRID) [PMID 25609649]; SOX10 (HPRD) [PMID 16582099]; SOX8 (HPRD) [PMID 16582099]; SPEN (HPRD) [PMID 10451362]; TEAD2 (IntAct/BioGRID) [PMID 25609649]; USP44 (BioGRID) [PMID 32076268].